muscle membrane potential variant
Caenorhabditis elegans, WormBase phenotype annotations

The difference in electrical potential between the interior and the exterior of the muscle cell either in the resting state or during evoked stimulation differs from controls.

Identifier: WBPhenotype:0002166
Parent terms: is a muscle cell physiology variant; is a cell membrane physiology variant

Genes whose perturbation gives this phenotype (5):
- dyb-1 (Dystrobrevin-1): (allele) WBPaper00039987
- dys-1 (Dystrophin;Dystrophin-1): (allele) WBPaper00039987
- stn-1 (Syntrophin-1): (allele) WBPaper00039987
- dyc-1 (Dystrophin-like protein 1): (allele) WBPaper00039987
- slo-1 (BK channel;Calcium-activated potassium channel slo-1): (allele) WBPaper00039987
